Organism: Homo sapiens
Source: Probes & Drugs

Targets (6):
- ALDH1A1 (aldehyde dehydrogenase 1 family member A1): biochemical pActivity 4.9
- FFP: biochemical pActivity 4.45
- FTL (ferritin light chain): biochemical pActivity 4.55
- GLA (galactosidase alpha): biochemical pActivity 4.5
- HPGD (15-hydroxyprostaglandin dehydrogenase): biochemical pActivity 4.6
- NPSR1 (neuropeptide S receptor 1): biochemical pActivity 5.3

Compound: Cardionogen 1
